# Sleep Bruxism

Organism: Homo sapiens
Source: Rat Genome Database disease ontology annotations
Evidence codes: IAGP association of genotype and phenotype

A sleep disorder characterized by grinding and clenching of the teeth and forceful lateral or protrusive jaw movements. Sleep bruxism may be associated with TOOTH INJURIES; TEMPOROMANDIBULAR JOINT DISORDERS; sleep disturbances; and other conditions.

Genes annotated directly (1):
- HTR2A (5-hydroxytryptamine receptor 2A): susceptibility, IAGP PMID:22545912

Identifier: DOID:9004744
Synonyms: Adult Sleep Bruxism; Adult Sleep Bruxisms; Childhood Sleep Bruxism; Childhood Sleep Bruxisms; Nocturnal Bruxism; Nocturnal Bruxisms
Parent terms: is a bruxism; is a Parasomnias
